# Alveolar septal thickening

Organism: Homo sapiens
Source: Human Phenotype Ontology gene annotations

Increased width of the alveolar septum, which is the structure that separates neighboring alveoli. This finding can be appreciated on histology.

Genes with this phenotype in their diseases (1):
- CAPNS1 (calpain small subunit 1): primary pulmonary hypertension 6 (OMIM:620777, 1/1)

Identifier: HP:0033376
Parent terms: is a Abnormal pulmonary alveolar system morphology
